Organism: Homo sapiens
Source: miEAA, NPInter precursor

microRNAs (6):
- hsa-mir-98
- hsa-mir-320a
- hsa-mir-181d
- hsa-mir-99a
- hsa-mir-1260b
- hsa-mir-181c

microRNA set: C20orf24
